glucagon family peptide binding
Canis lupus familiaris, Gene Ontology annotations

Binding to a member of the glucagon family peptide hormone (e.g. glucagon, glucagon-like peptides, oxyntomodulin, glicentin, ADCYAP1, GHRH, secretin, VIP, GIP).

Identifier: GO:0120022
Parent terms: is a peptide hormone binding
Aspect: molecular function
Evidence codes: IEA electronic annotation

Genes annotated directly (1):
- GIPR (gastric inhibitory polypeptide receptor): enables, IEA
